# Silver-Russell syndrome due to a point mutation

Organism: Homo sapiens
Source: GenCC gene-disease validity submissions

Genes (4):
- CDKN1C (cyclin dependent kinase inhibitor 1C): supportive (autosomal dominant, Orphanet) PMID:24065356
- PLAG1 (PLAG1 zinc finger): supportive (autosomal dominant, Orphanet) PMID:28796236
- IGF2 (insulin like growth factor 2): supportive (autosomal dominant, Orphanet) PMID:26154720
- HMGA2 (high mobility group AT-hook 2): supportive (autosomal dominant, Orphanet) PMID:29655892

Identifier: MONDO:0018336
